Compound: AGN-192172
Species: Homo sapiens
Database: Probes & Drugs

Targets (6):
- ADRA1A (adrenoceptor alpha 1A): biochemical pActivity 5.06
- ADRA1B (adrenoceptor alpha 1B): biochemical pActivity 5.06
- ADRA1D (adrenoceptor alpha 1D): biochemical pActivity 5.06
- ADRA2A (adrenoceptor alpha 2A): cellular pActivity 8.02
- ADRA2B (adrenoceptor alpha 2B): cellular pActivity 6.85
- ADRA2C (adrenoceptor alpha 2C): cellular pActivity 6.92
